hereditary spastic paraplegia 79B
Danio rerio, Alliance of Genome Resources disease annotations

A hereditary spastic paraplegia characterized by onset of spastic paraplegia and optic atrophy in the first decade of life that has material basis in homozygous or compound heterozygous mutation in the UCHL1 gene on chromosome 4p13.

Identifier: DOID:0112344
Synonyms: autosomal recessive spastic paraplegia 79B; early-onset progressive neurodegeneration-blindness-ataxia-spasticity syndrome; NDGOA; neurodegeneration with optic atrophy, childhood-onset; SPG79B
Parent terms: is a autosomal recessive disease; is a hereditary spastic paraplegia
Evidence codes: IEA electronic annotation

Associated genes (1):
- uchl1 (ubiquitin carboxyl-terminal esterase L1 (ubiquitin thiolesterase)): implicated via orthology, IEA based on UCHL1 (Hsa)
